Gene set: motile cell
Species: Danio rerio
Database: FishEnrichr library Anatomy GeneRIF Predicted zscore
Set type: genes predicted for the term from their co-expression with genes already linked to it

Genes (41):
- ahi1 (Abelson helper integration site 1)
- apela (apelin receptor early endogenous ligand)
- bmp2b (bone morphogenetic protein 2b)
- bmp3 (bone morphogenetic protein 3)
- ccnd1 (cyclin D1)
- cdkl1 (cyclin dependent kinase like 1 (CDC2 related kinase))
- cetn4 (centrin 4)
- crabp2a (cellular retinoic acid binding protein 2, a)
- ddx27 (DEAD-box helicase 27)
- ddx39ab (DExD-box helicase 39Ab)
- dla (deltaA)
- dld (deltaD)
- dmrta2 (DMRT like family A2)
- ehd1b (EH domain containing 1b)
- fbl (fibrillarin rRNA 2'-O-methyltransferase)
- fzd7b (frizzled class receptor 7b)
- gpc4 (glypican 4)
- hdac1 (histone deacetylase 1)
- her7 (hairy and enhancer of split related-7)
- her8a (hairy-related 8a)
- ift57 (intraflagellar transport 57 homolog (Chlamydomonas))
- ihhb (Indian hedgehog signaling molecule b)
- metap2b (methionyl aminopeptidase 2b)
- neurog1 (neurogenin 1)
- nr2e1 (nuclear receptor subfamily 2, group E, member 1)
- nrarpa (NOTCH regulated ankyrin repeat protein a)
- oc90 (otoconin 90)
- rac1a (Rac family small GTPase 1a)
- rbmx (RNA binding motif protein X-linked)
- ruvbl1 (RuvB-like AAA ATPase 1)
- sae1 (SUMO1 activating enzyme subunit 1)
- sec13 (SEC13 homolog, nuclear pore and COPII coat complex component)
- slc2a10 (solute carrier family 2 member 10)
- smarca4a (SWI/SNF related BAF chromatin remodeling complex subunit ATPase 4a)
- smo (smoothened, frizzled class receptor)
- snai1a (snail family zinc finger 1a)
- sox11a (SRY-box transcription factor 11a)
- tbxta (T-box transcription factor Ta)
- vangl2 (VANGL planar cell polarity protein 2)
- wls (Wnt ligand secretion mediator)
- yap1 (Yes1 associated transcriptional regulator)
